MIR5638
Arabidopsis thaliana, miEAA, miRBase Family precursor

microRNAs (2):
- ath-MIR5638a
- ath-MIR5638b
